Organism: Bos taurus
Source: Gene Ontology annotations
Aspect: biological process
Evidence codes: ISS sequence or structural similarity

Genes annotated directly (2):
- TIMP1 (TIMP metallopeptidase inhibitor 1): involved in, ISS
- FETUB (fetuin B): involved in, ISS

GO term: negative regulation of endopeptidase activity
Any process that decreases the frequency, rate or extent of endopeptidase activity, the endohydrolysis of peptide bonds within proteins.
Identifier: GO:0010951
Parent terms: is a negative regulation of peptidase activity; is a regulation of endopeptidase activity
